Organism: Mus musculus
Source: Mouse Genome Informatics, Mammalian Phenotype annotations of single-gene genotypes

Genes whose perturbation gives this phenotype (13):
- Col1a1 (collagen, type I, alpha 1): Col1a1<tm1Bst>/Col1a1<tm1Bst> PMID:14630726
- Acadm (acyl-Coenzyme A dehydrogenase, medium chain): Acadm<tm1Uab>/Acadm<tm1Uab> PMID:16121256
- Lox (lysyl oxidase): Lox<tm1Ikh>/Lox<tm1Ikh> PMID:12473682; Lox<tm1Soin>/Lox<tm1Soin> PMID:12417550
- Gulo (gulonolactone (L-) oxidase): Gulo<tm1Mae>/Gulo<tm1Mae> PMID:10639167
- Efemp2 (epidermal growth factor-containing fibulin-like extracellular matrix protein 2): Efemp2<tm1Dgen>/Efemp2<tm1Dgen> PMID:16478991; Efemp2<tm1.2Tynk>/Efemp2<tm1.2Tynk> PMID:19855011; Efemp2<tm1.1Chu>/Efemp2<tm1.1Chu> PMID:26178373
- Col3a1 (collagen, type III, alpha 1): Col3a1<m1Lsmi>/Col3a1<+> PMID:21071432
- Emilin1 (elastin microfibril interfacer 1): Emilin1<tm1Gmb>/Emilin1<tm1Gmb> PMID:14701737
- Mus81 (MUS81 structure-specific endonuclease subunit): Mus81<tm1Esse>/Mus81<tm1Esse> PMID:17293478; Mus81<tm1Esse>/Mus81<+> PMID:25255451; Mus81<tm1Esse>/Mus81<tm1Esse> PMID:25255451
- Acta2 (actin alpha 2, smooth muscle, aorta): Acta2<tm1Rjs>/Acta2<tm1Rjs> PMID:11053242
- Eln (elastin): Eln<tm1Dyl>/Eln<+> PMID:9819363
- Poldip2 (polymerase (DNA-directed), delta interacting protein 2): Poldip2<Gt(IST12080D9)Tigm>/Poldip2<+> PMID:23825363
- Fbn1 (fibrillin 1): Fbn1<tm3Rmz>/Fbn1<tm3Rmz> PMID:16407178
- Arhgap18 (Rho GTPase activating protein 18): Arhgap18<tm1a(KOMP)Wtsi>/Arhgap18<tm1a(KOMP)Wtsi> PMID:28701309

Further genes annotated to more specific terms (10):
- Atp7a (ATPase, copper transporting, alpha polypeptide)
- Csf2 (colony stimulating factor 2 (granulocyte-macrophage))
- Des (desmin)
- Fbln5 (fibulin 5)
- Idua (iduronidase, alpha-L)
- Ltbp4 (latent transforming growth factor beta binding protein 4)
- Mgp (matrix Gla protein)
- Slc2a10 (solute carrier family 2 (facilitated glucose transporter), member 10)
- Tgfbr1 (transforming growth factor, beta receptor I)
- Tgfbr2 (transforming growth factor, beta receptor II)

Phenotype: abnormal aorta elastic tissue morphology
any structural anomaly of the dense connective tissue which contains predominantly elastic fibers and is found in the aorta wall
Identifier: MP:0009862
Synonyms: abnormal aorta elastic lamina morphology; abnormal aorta elastic laminae morphology
Parent terms: is a abnormal blood vessel elastic tissue morphology; is a abnormal aorta tunica media morphology
Child terms with annotated genes: aortic elastic tissue lesions (2); abnormal aorta elastic fiber morphology (14)
